Organism: Saccharomyces cerevisiae S288C
Source: Gene Ontology annotations
Aspect: molecular function
Evidence codes: IBA biological aspect of ancestor

Genes annotated directly (1):
- PDS5 (sister chromatid cohesion factor PDS5): enables, IBA

GO term: cohesin unloader activity
Facilitating a conformational change to unload a cohesin complex from sister chromatids.
Identifier: GO:0140670
Synonyms: cohesin unloading activity
Parent terms: is a catalytic activity, acting on DNA
